GO term: MOZ/MORF histone acetyltransferase complex
Species: Drosophila melanogaster
Database: Gene Ontology annotations
Description: A histone acetyltransferase complex that has histone H3 acetyltransferase and coactivator activities. Subunits of the human complex include MYST3/MOZ, MYST4/MORF, ING5, EAF6 and one of BRPF1, BRD1/BRPF2 and BRPF3.
Identifier: GO:0070776
Parent terms: is a H3 histone acetyltransferase complex
Aspect: cellular component
Evidence codes: IBA biological aspect of ancestor; IDA direct assay; IPI physical interaction

Genes annotated directly (4):
- Br140 (Bromodomain-containing protein, 140kD): part of, IDA PMID:27198229; IPI PMID:27198229; IBA
- Eaf6 (Esa1-associated factor 6): part of, IDA PMID:27198229; IPI PMID:27198229
- enok (enoki mushroom): part of, IDA PMID:27198229; IPI PMID:27198229; IBA
- Ing5 (Inhibitor of growth family member 5): part of, IDA PMID:27198229; IPI PMID:27198229; IBA
